Organism: Danio rerio
Source: FishEnrichr
Each entry lists genes annotated to a Gene Ontology biological process.

spermatid development (GO:0007286): sycp3, tdrd5, cimap1d, rnf8, pld6, spaca4l, ropn1l
catecholamine biosynthetic process (GO:0042423): th, moxd1, dbh, moxd1l, th2
axon choice point recognition (GO:0016198): robo3, mycbp2, adcy8, robo2, adcy1b
fructose 1,6-bisphosphate metabolic process (GO:0030388): fbp2, tigarb, tigara, fbp1a, fbp1b
somatic motor neuron differentiation (GO:0021523): smo, dld, gli2a, tbx6, notch1a
positive regulation of dendritic spine development (GO:0060999): caprin2, shank1, si:ch1073-450f2, llph, zgc:110006, shank3b, shank3a, shank2b
histone H3-K9 demethylation (GO:0033169): kdm3b, kdm7aa, jmjd1ca, kdm7ab, jmjd1cb, phf8
epithelial cell fate commitment (GO:0072148): foxc1a, rbpja, rbpjb, wwtr1, wt1a
cellular phosphate ion homeostasis (GO:0030643): xpr1b, fgf23, slc34a1b, slc34a2b, slc34a1a, slc34a2a
regulation of mitotic cell cycle, embryonic (GO:0009794): cdc25b, cdk1, dync1li2, dync1li1, h2af1al
negative regulation of proteolysis (GO:0045861): chac1, timp2b, timp2a, bag6l, timp4
negative regulation of myeloid cell differentiation (GO:0045638): lpar2a, cisha, spi1b, irf4a, smyd5
plxnc1: sh3bp4a, si:dkey-191g9
development of primary male sexual characteristics (GO:0046546): dmrt1, lhcgr, fshr, col9a3, lhfpl2a
chondroitin sulfate biosynthetic process (GO:0030206): chst7, uxs1, chst11, chst3b, chst3a
positive regulation of lipid catabolic process (GO:0050996): si:dkey-7f3, zgc:162608, apoa4a, apoa4b, gh1
nose development (GO:0043584): kif3b, foxg1a, dlx4b, dlx3b, axin1
cellular response to prostaglandin stimulus (GO:0071379): nfe2l2a, ptger2b, ptger2a, keap1b, keap1a
inner dynein arm assembly (GO:0036159): dnah7, ccdc39, odad3, dnali1, zmynd10
negative regulation of JNK cascade (GO:0046329): dusp3a, dusp3b, dusp10, aida, si:dkey-175m17
snRNA modification (GO:0040031): mettl16, mepcea, nhp2, dkc1, si:ch1073-157b13, nop10
myeloid cell activation involved in immune response (GO:0002275): ptena, si:ch73-63e15, ptenb, cxcr3, syk, fpr1, sbno2a, myd88
regulation of cardiac muscle contraction (GO:0055117): fbxl22, desma, erp44, pkd2, strip2
ammonium transmembrane transport (GO:0072488): rhcgb, rhcga, rh50, rhd, nherf1a, rhcgl1, rhag, rhbg
intrinsic apoptotic signaling pathway in response to DNA damage by p53 class mediator (GO:0042771): brca2, xrcc5, phlda3, msh2, tp53, bag6l
cranial ganglion development (GO:0061550): fgf5, foxi1, mib1, diras1a, diras1b
regulation of canonical Wnt signaling pathway involved in neural plate anterior/posterior pattern formation (GO:0060827): tcf7l1a, gbx1, tpbg1b, lypd6, rspo3
response to hydrogen peroxide (GO:0042542): per2, impact, cat, park7, per1a, cry1a, ppifb
lamellipodium assembly (GO:0030032): cyfip1, robo4, ablim1a, parvb, ablim1b, dmtn, ablim3, ablim2
regulation of release of sequestered calcium ion into cytosol by sarcoplasmic reticulum (GO:0010880): casq1b, trdn, si:ch211-266g18, stac3, casq2, casq1a, dhrs7ca
Wnt signaling pathway, planar cell polarity pathway (GO:0060071): ptk7a, rock2a, dvl1b, dvl3, dvl2, adgra3, dvl3a, vangl2
lymphatic endothelial cell differentiation (GO:0060836): prox3, prox1a, flt4, prox2, nr2f2
psmc5: klhl20, psmc6, nedd4l, marchf6, syvn1, usp19, si:ch211-251b21
negative regulation of intrinsic apoptotic signaling pathway by p53 class mediator (GO:1902254): rnf2, vax2, vax1, bcl6aa, mdm2, bcor
pituitary gland development (GO:0021983): adcyap1a, fgf3, gli2a, gli1, adcyap1b
negative regulation of protein kinase B signaling (GO:0051898): inpp5ka, tp53bp2a, tp53bp2b, inpp5kb, tsc2, phlda3
retinoic acid metabolic process (GO:0042573): rdh10a, cyp26a1, cyp26b1, aldh1a2, cyp26c1
3'-UTR-mediated mRNA stabilization (GO:0070935): tardbpa, dazl, hnrnpa0a, tardbp, qkia, hnrnpa0b, gli2a
adenosine to inosine editing (GO:0006382): adarb1a, adarb1b, adarb2, mettl3, adar, adad2, adat2, adad1
rab12: stx5a, zgc:171695, usp6nl, si:dkey-13a21

Collection: GO Biological Process 2018
